PMC3735949 F5
Homo sapiens, Enrichr library PFOCR Pathways 2023

Study: PMC3735949
Set type: genes read from a pathway figure of a published paper
Resource: https://pfocr.wikipathways.org/

Genes (9):
- CH25H (cholesterol 25-hydroxylase)
- CTRL (chymotrypsin like)
- DHCR24 (24-dehydrocholesterol reductase)
- DHCR7 (7-dehydrocholesterol reductase)
- HMGCR (3-hydroxy-3-methylglutaryl-CoA reductase)
- LSS (lanosterol synthase)
- SC5D (sterol-C5-desaturase)
- SOAT2 (sterol O-acyltransferase 2)
- SQLE (squalene epoxidase)
